Organism: Macaca mulatta
Source: Gene Ontology annotations
Aspect: biological process
Evidence codes: IBA biological aspect of ancestor; IEA electronic annotation

Genes annotated directly (2):
- PAN3 (poly(A) specific ribonuclease subunit PAN3): involved in, IEA; IBA
- PNLDC1 (PARN like ribonuclease domain containing exonuclease 1): involved in, IEA; IBA

Genes annotated directly: involved in, IBA; IEA (4):
- PAN2 (poly(A) specific ribonuclease subunit PAN2)
- CNOT3 (CCR4-NOT transcription complex subunit 3)
- CNOT6 (CCR4-NOT transcription complex subunit 6)
- ZFP36 (ZFP36 ring finger protein)

Genes annotated directly: involved in, IBA (9):
- NOCT (nocturnin)
- PDE12 (phosphodiesterase 12)
- ZFP36L2 (ZFP36 ring finger protein like 2)
- CNOT4 (CCR4-NOT transcription complex subunit 4)
- CNOT2 (CCR4-NOT transcription complex subunit 2)
- ZFP36L1 (ZFP36 ring finger protein like 1)
- SAMD4B (sterile alpha motif domain containing 4B)
- SAMD4A (sterile alpha motif domain containing 4A)
- PARN (poly(A)-specific ribonuclease)

GO term: nuclear-transcribed mRNA poly(A) tail shortening
Shortening of the poly(A) tail of a nuclear-transcribed mRNA from full length to an oligo(A) length.
Identifier: GO:0000289
Parent terms: is a nuclear-transcribed mRNA catabolic process; part of nuclear-transcribed mRNA catabolic process, deadenylation-dependent decay
